# Cysticercosis

Organism: Homo sapiens
Source: Enrichr library Jensen DISEASES
Set type: genes associated with a disease
Resource: http://diseases.jensenlab.org/

Genes (11):
SPIN4, SUCO, CD40LG, ASB14, CD4, TACSTD2, CTSL, SLAMF9, TXNRD3, RTP1, MT-CO1
